# linear skin defects with multiple congenital anomalies 2

Organism: Xenopus laevis
Source: Alliance of Genome Resources disease annotations
Evidence codes: IEA electronic annotation

A linear skin defects with multiple congenital anomalies characterized by linear skin defects, microcephaly, facial dysmorphism, and other congenital anomalies that has material basis in heterozygous mutation in the COX7B gene on chromosome Xq21.1.

Associated genes (2):
- cox7b.L (cytochrome c oxidase subunit VIIb L homeolog): implicated via orthology, IEA based on COX7B (Hsa)
- cox7b.S (cytochrome c oxidase subunit VIIb S homeolog): implicated via orthology, IEA based on COX7B (Hsa)

Identifier: DOID:0111877
Synonyms: APLCC; COX7B-RELATED CONDITION; LSDMCA2; reticulolinear aplasia cutis congenita with microcephaly, facial dysmorphism, and other congenital anomalies
Parent terms: is a X-linked dominant disease; is a MLS syndrome; is a microcephaly; is a ectodermal dysplasia; is a Craniofacial Abnormalities
